Disease: head and neck squamous cell carcinoma
Species: Drosophila melanogaster
Database: Alliance of Genome Resources disease annotations
Description: A head and neck carcinoma that has material basis in squamous cells that line the moist, mucosal surfaces inside the head and neck.
Identifier: DOID:5520
Synonyms: carcinoma of the head and neck; HNSCC; SQUAMOUS CELL CARCINOMA, HEAD AND NECK, SOMATIC; squamous cell carcinoma of the head and neck; squamous cell carcinomas of head and neck; TNFRSF10B-related condition
Parent terms: is a head and neck carcinoma; is a squamous cell carcinoma
Child terms with annotated genes: tongue squamous cell carcinoma (19)
Evidence codes: IEA electronic annotation

Associated genes (19):
- btl (breathless): implicated via orthology, IEA based on FGFR4 (Hsa)
- CG32354 (uncharacterized protein): marker via orthology, IEA based on SPINK5 (Hsa)
- CG7379 (uncharacterized protein): implicated via orthology, IEA based on ING1 (Hsa)
- Cortactin (cortactin): implicated via orthology, IEA based on CTTN (Hsa)
- CycD (Cyclin D): implicated via orthology, IEA based on CCND1 (Hsa)
- Cyp18a1 (Cytochrome P450 18a1): implicated via orthology, IEA based on CYP2C19 (Hsa), CYP2C9 (Hsa), CYP2D6 (Hsa)
- Cyp303a1 (Cytochrome P450 303a1): implicated via orthology, IEA based on CYP2C19 (Hsa), CYP2C9 (Hsa)
- Cyp304a1 (Cytochrome P450 304a1): implicated via orthology, IEA based on CYP2C19 (Hsa), CYP2C9 (Hsa)
- Cyp305a1 (Cytochrome P450 305a1): implicated via orthology, IEA based on CYP2C19 (Hsa), CYP2C9 (Hsa)
- Ddr (Discoidin domain receptor): marker via orthology, IEA based on DDR2 (Hsa)
- Egfr (Epidermal growth factor receptor): marker via orthology, IEA based on ERBB2 (Hsa); IEA based on ERBB4 (Hsa)
- htl (heartless): implicated via orthology, IEA based on FGFR4 (Hsa)
- hyx (hyrax): marker via orthology, IEA based on CDC73 (Hsa)
- Jra (Jun-related antigen): implicated via orthology, IEA based on JUNB (Hsa)
- Ogg1 (8-oxoguanine DNA glycosylase): implicated via orthology, IEA based on OGG1 (Hsa) | marker via orthology, IEA based on OGG1 (Hsa)
- smal (smoke alarm): marker via orthology, IEA based on DDR2 (Hsa)
- Spn28Dc (Serpin 28Dc): marker via orthology, IEA based on SERPINE1 (Hsa)
- WDR79 (WD repeat domain 79): marker via orthology, IEA based on WRAP53 (Hsa)
- Xpc (Xeroderma pigmentosum, complementation group C): implicated via orthology, IEA based on XPC (Hsa)

Further genes annotated to more specific terms (16):
CD98hc, D, Diap1, Diap2, Eaat1, FANCI, Fancl, Fancm, gb, hop, JhI-21, kay, Mkk4, mnd, p53, Psi
